IGIP (Homo sapiens): relations recorded in curated interaction databases

IGIP interacts with ELAVL1 (BioGRID) [PMID 19322201]; MAPK8IP2 (IntAct/BioGRID) [PMID 25814554].